Organism: Homo sapiens
Source: Harmonizome dataset HMDB Metabolites of Enzymes
Set type: metabolite
Association: protein-metabolite associations by manual literature curation
Measurement: association by literature curation

Genes (34):
- APOA1 (apolipoprotein A1)
- APOA4 (apolipoprotein A4)
- APOA5 (apolipoprotein A5)
- APOB (apolipoprotein B)
- APOC3 (apolipoprotein C3)
- APOE (apolipoprotein E)
- CD36 (CD36 molecule (CD36 blood group))
- CEL (carboxyl ester lipase)
- CES1 (carboxylesterase 1)
- CETP (cholesteryl ester transfer protein)
- CPT1A (carnitine palmitoyltransferase 1A)
- CPT1B (carnitine palmitoyltransferase 1B)
- CPT2 (carnitine palmitoyltransferase 2)
- DGAT1 (diacylglycerol O-acyltransferase 1)
- DGAT2 (diacylglycerol O-acyltransferase 2)
- LIPA (lipase A, lysosomal acid type)
- LIPC (lipase C, hepatic type)
- LIPE (lipase E, hormone sensitive type)
- LIPF (lipase F, gastric type)
- LIPG (lipase G, endothelial type)
- LPL (lipoprotein lipase)
- MGLL (monoglyceride lipase)
- MOGAT1 (monoacylglycerol O-acyltransferase 1)
- MOGAT2 (monoacylglycerol O-acyltransferase 2)
- MOGAT3 (monoacylglycerol O-acyltransferase 3)
- MTTP (microsomal triglyceride transfer protein)
- P4HB (prolyl 4-hydroxylase subunit beta)
- PLB1 (phospholipase B1)
- PNLIP (pancreatic lipase)
- PNLIPRP1 (pancreatic lipase related protein 1)
- PNLIPRP2 (pancreatic lipase related protein 2 (gene/pseudogene))
- PNPLA3 (patatin like domain 3, 1-acylglycerol-3-phosphate O-acyltransferase)
- PNPLA4 (patatin like domain 4, phospholipase and triacylglycerol lipase)
- SLC27A1 (solute carrier family 27 member 1)

Gene list: TG(18:3(9Z,12Z,15Z)/24:1(15Z)/22:5(7Z,10Z,13Z,16Z,19Z))
Link: http://www.hmdb.ca/metabolites/HMDB55250
